# Psoriasiform lesion

Organism: Homo sapiens
Source: Human Phenotype Ontology gene annotations

A skin lesions that resembles the lesions observed in psoriasis, viz., an erythematous plaque covered by fine silvery scales. Psoriasiform lesions can be observed in psoriasis as well as in other conditions including allergic contact dermatitis, seborrhoeic dermatitis, Atopic dermatitis, pityriasis rubra, and lichen simplex chronicus.

Genes with this phenotype in their diseases (5):
- LRBA (LPS responsive beige-like anchor protein): combined immunodeficiency due to LRBA deficiency (OMIM:614700, 2/9)
- RIGI (RNA sensor RIG-I): Singleton-Merten syndrome 2 (OMIM:616298, 7/11)
- LDHA (lactate dehydrogenase A): Glycogen storage disease due to lactate dehydrogenase M-subunit deficiency (ORPHA:284426, frequent)
- IL7R (interleukin 7 receptor): T-B+NK+ severe combined immunodeficiency due to IL-7Ralpha deficiency (ORPHA:169154, occasional)
- CARMIL2 (capping protein regulator and myosin 1 linker 2): severe combined immunodeficiency due to CARMIL2 deficiency (OMIM:618131, 4/4)

Identifier: HP:0025526
Synonyms: Psoriatic-like lesion
Parent terms: is a Scaling skin
